# response to nicotine

Organism: Bos taurus
Source: Gene Ontology annotations
Aspect: biological process
Evidence codes: IBA biological aspect of ancestor; IEA electronic annotation; ISS sequence or structural similarity

Any process that results in a change in state or activity of a cell or an organism (in terms of movement, secretion, enzyme production, gene expression, etc.) as a result of a nicotine stimulus.

Genes annotated directly (5):
- CHRNA4 (cholinergic receptor nicotinic alpha 4 subunit): involved in, IBA; IEA
- CHRNA5 (cholinergic receptor nicotinic alpha 5 subunit): involved in, IBA; IEA
- CHRNA7 (cholinergic receptor, nicotinic, alpha 7): involved in, ISS
- CHRNB2 (cholinergic receptor nicotinic beta 2 subunit): involved in, IEA
- HMOX1 (heme oxygenase 1): involved in, IEA

Genes annotated directly: involved in, IBA (5):
CHRNA6, CHRNA1, CHRNB3, CHRNA2, CHRNA3

Further genes annotated to more specific terms (2):
CHRNB1 RELA

Identifier: GO:0035094
Parent terms: is a response to chemical
Child terms with annotated genes: behavioral response to nicotine (5); cellular response to nicotine (1)
